Kinase: LATS2 (large tumor suppressor kinase 2)
Species: Homo sapiens
Database: KEA3, PIPs library
Content: binding partners predicted by PIPs

Interacting proteins (7):
PTPN2 JAK2 STAT5B PDGFRB CREBBP STAT5A STAT3
